Organism: Homo sapiens
Source: Enrichr library Rare Diseases GeneRIF ARCHS4 Predictions
Set type: genes associated with a disease
Resource: https://www.ncbi.nlm.nih.gov/gene/about-generif

Genes (200):
GBP2, SPI1, LILRB3, EFHD2, CRTC2, LGALS9, CHST11, SMAP2, HCLS1, IL4R, BCL3, PPP1R18, AP5B1, MYO1G, PTPN6, PHRF1, SBNO2, APOBR, ZC3H12A, NCF1B, SIGLEC9, NCF1, MAP2K3, CHST15, IL17RA,
MAPKAPK2, RELT, FLII, STX11, NBEAL2, KDM6B, PTPN1, WAS, ARHGAP30, NCF1C, LILRB2, CTSS, ELF4, NLRC5, NFAM1, TRIM25, FURIN, FGR, RNF19B, ANAPC2, ARHGEF1, MYO1F, STK40, TFEB, MSN,
SH3BP1, ADAM8, TEP1, ADAR, HELZ2, SQOR, EML3, PRKCD, XPO6, NFKBIE, KLF13, STAT6, MBD2, LRP10, PBX2, ISY1-RAB43, EHBP1L1, TICAM1, GAK, CYBA, RIN3, ADGRE5, CYTH1, ARHGAP45, PARP10,
NFKB1, KDM2A, TYK2, TBC1D2B, MAN2B1, GPSM3, HLA-B, UPF1, PLEKHO2, TMEM127, SMCR8, EHD1, GRN, NINJ1, PACSIN2, FBRS, TGFB1, IFNGR2, HCK, CEBPB, LCP1, NCF2, MVP, CORO1A, TRAPPC14,
PIM3, RELB, SHKBP1, SEPTIN9, ZDHHC18, FMNL1, TRAPPC10, VASP, CCR1, RAB35, CSF2RB, N4BP1, OSCAR, NADK, MOGS, ARHGEF2, RAPGEF1, MCL1, MYO9B, PIK3R5, GRK2, TLR8, PPP6R1, IGF2R, SZRD1,
THEMIS2, LCP2, PIK3AP1, SLC15A3, HLA-E, GNAI2, GRAMD1A, ELL, PRMT2IP, LITAF, ARHGAP27, GRK6, CHMP4B, C5AR1, CTDSP1, RUNX3, DNM2, HLA-A, SECTM1, DOCK2, SUPT6H, SUN2, GMIP, WDR81, ARHGAP4,
CSK, ACTR2, TAP1, STXBP2, CMTR1, APH1A, TNIP1, OGFR, TRAF1, MGAT1, AQP9, CD4, DOK3, UNC93B1, LAPTM5, LYN, NOD2, WDR1, WIPF1, PILRA, KHNYN, ITGAX, ZDHHC5, TCIRG1, SLC6A6,
NFKB2, TLR2, ALOX5, RHOG, ARAP1, MYH9, TLN1, CTSZ, RPS6KA1, RARA, TNFAIP2, DCAF15, PIK3CD, AKNA, TNFRSF14, MOB3A, MARK2, TNFRSF1B, CYTH4, TYMP, ARRB2, SIPA1, ANXA11, IL10RA, RASSF5

Gene set: Castleman's disease
